Gene list: accessory sex gland
Species: Homo sapiens
Database: Harmonizome dataset TISSUES Text-mining Tissue Protein Expression Evidence Scores
Description: Male accessory glands in humans are the seminal vesicles, prostate gland, and the bulbourethral glands. In insects, male accessory glands produce products that mix with the sperm to protect and preserve them. (BRENDA Tissue and Enzyme Source Ontology, BTO_0004798)
Set type: tissue
Association: protein-tissue associations from automated text-mining of biomedical literature
Measurement: association by text-mining

Genes (87):
UAP1, ANGPTL6, AR, PHF7, ACP3, CNPY2, MRGBP, ART5, ACR, UBC, LY6D, RPS27A, UBB, ESR1, C11orf58, AZU1, PGR, PRL, AFG2A, NUMBL, MSMB, TREH, KLK3, MEP1A, ALB,
GNRH1, CDK20, GGN, SERPINB1, FOSL2, PEBP1, ENPP3, DEFB103A, SPP1, SHBG, STATH, IL6, CA2, DEFB103B, LAP3, PRM2, BLOC1S6, HOXA13, DLK1, TRPC3, CD79A, CSAD, NPS, DUT, CXCL8,
CPB1, SRD5A2, PRLR, ALPG, ALPL, ALPP, LGALS3BP, HOXD13, TIMP2, YWHAQ, ENPP1, MNT, NT5E, HGF, IFITM2, MLLT1, PRM1, CHPF, FCGR3A, SERPINB8, ARG2, SPARC, AGPS, ESR2, MFN2,
AFF2, ZPBP, TXNL4B, SCX, ENPP2, GAS6, GPX4, AOX1, BCKDHA, TEF, PRDX6, NBPF10
